Gene list: TG(18:0/20:4(5Z,8Z,11Z,14Z)/20:3(5Z,8Z,11Z))
Species: Homo sapiens
Database: Harmonizome dataset HMDB Metabolites of Enzymes
Link: http://www.hmdb.ca/metabolites/HMDB45190
Set type: metabolite
Association: protein-metabolite associations by manual literature curation
Measurement: association by literature curation

Genes (34):
- APOA1 (apolipoprotein A1)
- APOA4 (apolipoprotein A4)
- APOA5 (apolipoprotein A5)
- APOB (apolipoprotein B)
- APOC3 (apolipoprotein C3)
- APOE (apolipoprotein E)
- CD36 (CD36 molecule (CD36 blood group))
- CEL (carboxyl ester lipase)
- CES1 (carboxylesterase 1)
- CETP (cholesteryl ester transfer protein)
- CPT1A (carnitine palmitoyltransferase 1A)
- CPT1B (carnitine palmitoyltransferase 1B)
- CPT2 (carnitine palmitoyltransferase 2)
- DGAT1 (diacylglycerol O-acyltransferase 1)
- DGAT2 (diacylglycerol O-acyltransferase 2)
- LIPA (lipase A, lysosomal acid type)
- LIPC (lipase C, hepatic type)
- LIPE (lipase E, hormone sensitive type)
- LIPF (lipase F, gastric type)
- LIPG (lipase G, endothelial type)
- LPL (lipoprotein lipase)
- MGLL (monoglyceride lipase)
- MOGAT1 (monoacylglycerol O-acyltransferase 1)
- MOGAT2 (monoacylglycerol O-acyltransferase 2)
- MOGAT3 (monoacylglycerol O-acyltransferase 3)
- MTTP (microsomal triglyceride transfer protein)
- P4HB (prolyl 4-hydroxylase subunit beta)
- PLB1 (phospholipase B1)
- PNLIP (pancreatic lipase)
- PNLIPRP1 (pancreatic lipase related protein 1)
- PNLIPRP2 (pancreatic lipase related protein 2 (gene/pseudogene))
- PNPLA3 (patatin like domain 3, 1-acylglycerol-3-phosphate O-acyltransferase)
- PNPLA4 (patatin like domain 4, phospholipase and triacylglycerol lipase)
- SLC27A1 (solute carrier family 27 member 1)
